Organism: Homo sapiens
Source: Human Phenotype Ontology gene annotations

Genes with this phenotype in their diseases (1):
- GAMT (guanidinoacetate N-methyltransferase): guanidinoacetate methyltransferase deficiency (OMIM:612736, 1/1)

Phenotype: Elevated brain guanidinoacetate level by MRS
An increase in the level of guanidinoacetate in the brain identified by magnetic resonance spectroscopy (MRS).
Identifier: HP:6000484
Parent terms: is a Abnormal metabolic brain imaging by MRS
